Organism: Mus musculus
Source: MSigDB 2026.2.Mm, Mammalian Phenotype Ontology

Members (27):
Cd36, Ms4a1, Cd79a, Ptprc, Dlk1, Arhgap17, Ptpn22, Plcg2, Fli1, Prkcd, Card11, Vav1, Fas, Traf3ip2, Sh2b3, Pik3cd, Tnfrsf13b, Ppic, Akap13, Adgrg3, Bcl2l11, Bmf, Nfkb2, Irf8, Eps15,
Niban3, Son

Set: MP_INCREASED_TRANSITIONAL_STAGE_B_CELL_NUMBER
greater number of immature B cells of an intermediate stage between the pre-B cell stage and the mature naive stage; transitional B cells express surface immunoglobulin, and are subject to the process of B cell selection
Exact source: MP:0008189
